Acytostelium subglobosum: curated Gene Ontology annotations
Source: UniProt-GOA
Evidence codes: EXP inferred from experiment

(2S,3R,6S,9S)-(-)-protoillud-7-ene synthase activity (molecular function, GO:0061923)
- TPS1 (Terpene synthase 1): enables, EXP PMID:30254228
